Organism: Homo sapiens
Source: Harmonizome
Sets of genes/proteins extracted from pathway figures in research publications using optical character recognition, updated for 2024

APC, BCL2, BCR, BMF (PMC3032315__F3; Regulation of peripheral tolerance by the intrinsic and extrinsic apoptosis pathways in T and B cells (Pathway Figure Optical Character Recognition, ))
ATM, MCM3, MCM4 (PMC2754932__F6; Model of Udu function in DNA damage response (Pathway Figure Optical Character Recognition, ))
FADD, GADD45B, TRADD, TRAF1, TRAF2, XIAP (PMC2943859__F9; TNF-R1 signaling pathways (Pathway Figure Optical Character Recognition, ))
BNIP3, EGFR, EPO, MTOR, TGFA, VHL (PMC2921256__F1; Biology of the von Hippel-Lindau/hypoxia-inducible factor (VHL-HIF) axis in the setting of hypoxia or a mutation or aberration of the VHL gene product (Pathway Figure Optical Character Recognition, ))
CBL, EGFR, MTOR, PML, RAN, RHO (PMC2948187__F1; Altered cellular pathways and processes in tumours (Pathway Figure Optical Character Recognition, ))
ATR, ATRIP, TOPBP1 (PMC2922222__F1; Conserved ATR→CHK1 checkpoint signaling pathway in eukaryotes (, ) (Pathway Figure Optical Character Recognition, ))
C1R, C2, C5 (PMC2788007__F1; Simplified representation of the complement cascade (Pathway Figure Optical Character Recognition, ))
HK2, PTEN, TIGAR (PMC3151428__F3; Suppression of anaerobic metabolism by p53 is mediated through multiple pathways (Pathway Figure Optical Character Recognition, ))
ATF6, BCL2, EIF2A, XBP1 (PMC2918880__F1; Schematic depiction of selected core elements of the unfolded protein response (UPR), featuring the components measured herein (; ; ; ) (Pathway Figure Optical Character Recognition, ))
DERL1, ERP44, GRP, PDIA2 (PMC3031055__F3; TFM-C-induced alteration to IL-12p40 chaperone interactions (Pathway Figure Optical Character Recognition, ))
C2, C3, C4A, C4B, CRP, PC (PMC3024260__F1; Computational and Experimental Study of the Regulatory Mechanisms of the Complement System (Pathway Figure Optical Character Recognition, ))
SIN3A, SP3, SRC (PMC2754694__F1; Transcriptional regulation of human CYP17 (Pathway Figure Optical Character Recognition, ))
BOC, GAS1, SHH (PMC2742090__F4; Negative feedback loops in the SHH signaling pathway driven by SHH-binding proteins (Pathway Figure Optical Character Recognition, ))
HMGB1, MDM2, MYC, PTEN (PMC2957678__F1; Schematic view of HMGB1 signal transduction (Pathway Figure Optical Character Recognition, ))
BRAF, BRCA1, BRCA2, EGFR, KRAS, PTEN (PMC2778287__F6; Schematic representation of a dualistic model depicting the development of ovarian cancer (Pathway Figure Optical Character Recognition, ))
APC, CDC20, CLN3, FAR1 (PMC2831005__F10; Yeast cell cycle (Pathway Figure Optical Character Recognition, ))
BAD, BID, CASP3, CASP9, FADD (PMC2724780__F1; Bile acid modulation of death and survival transduction pathways (Pathway Figure Optical Character Recognition, ))
G6PD, GNE, OGT (PMC3022058__F1; Outline of UDP-GlcNAc synthetic pathways (Pathway Figure Optical Character Recognition, ))
EGF, PRL, TGFA (PMC3190192__F1; PRL crosstalk with estrogen, progesterone, EGF/TGFA, and IGF-I (Pathway Figure Optical Character Recognition, ))
ATG10, ATG12, ATG13, ATG14 (PMC3172097__F1; Autophagy pathway in plants (Pathway Figure Optical Character Recognition, ))
BRAF, KIT (PMC2721285__F1; RAS/MAP kinase signaling pathway (Pathway Figure Optical Character Recognition, ))
ABCB1, CDH5, CTNNB1, ESAM, PC, TSPAN12 (PMC2820477__F1; Schematic junctional organization and Beta-catenin signaling in CNS ECs: comparison of brain and retina (Pathway Figure Optical Character Recognition, ))
EGF, EGFR, IGFBP3, SKI, SPHK1 (PMC2757955__F10; Proposed model of IGFBP-3 modulation of growth factor receptor activation mediated by S1P (Pathway Figure Optical Character Recognition, ))
CXCR4, EGFR, STAT3 (PMC3224200__F1; Contribution of chemoattractant GPCRs to glioma stem-like cell mediated tumorigenesis, invasion and angiogenesis express various GPCRs (Pathway Figure Optical Character Recognition, ))
BAD, CASP9, CDK2, MDM2, MTOR, TSC2 (PMC2954189__F1; Simplified scheme of the double-edged role of Akt in tumor development (Pathway Figure Optical Character Recognition, ))
NUP62, OGA, OGT, TRAK1 (PMC2757632__F1; O-GlcNAc cycling: Implications for Neurodegenerative disorders (Pathway Figure Optical Character Recognition, ))
FOS, FYN, IL2, ITK, JUN, REL (PMC2773711__F1; Canonical TCR signaling pathway (Pathway Figure Optical Character Recognition, ))
EGF, EGFR, IGFBP3, MTOR (PMC2996094__F11; Proposed model of GF-mediated regulation of IGFBP-3 (Pathway Figure Optical Character Recognition, ))
CRP, FH, TH (PMC2921957__F4; Summary of factor H recognition functions and interactions (Pathway Figure Optical Character Recognition, ))
CYP2C9, CYP2D6, CYP3A4, UGT1A1, UGT1A3, UGT2B7 (PMC2788597__F3; Metabolic pathway of pitavastatin (Pathway Figure Optical Character Recognition, ))

Collection: PFOCR Pathway Figure Associations 2024
